# Schopf-Schulz-Passarge syndrome

Organism: Drosophila melanogaster
Source: Alliance of Genome Resources disease annotations
Evidence codes: IEA electronic annotation

An ectodermal dysplasia characterized by multiple eyelid apocrine hidrocystomas, palmoplantar keratoderma, hypotrichosis, hypodontia and nail dystrophy that has material basis in homozygous or compound heterozygous mutation in the WNT10A gene on chromosome 2q35.

Associated genes (1):
- Wnt10 (Wnt oncogene analog 10): implicated via orthology, IEA based on WNT10A (Hsa)

Identifier: DOID:0111647
Synonyms: eccrine tumors-ectodermal dysplasia; eccrine tumors with ectodermal dysplasia; keratosis palmoplantaris-cystic eyelids-hypodontia-hypotrichosis syndrome; keratosis palmoplantaris with cystic eyelids, hypodontia, and hypotrichosis; palmoplantar hyperkeratosis-cystic eyelids-hypodontia-hypotrichosis syndrome; palmoplantar keratoderma-cystic eyelids-hypodontia-hypotrichosis syndrome
Parent terms: is a autosomal dominant disease; is a anodontia; is a ectodermal dysplasia; is a eyelid benign neoplasm; is a palmoplantar keratosis; is a hypotrichosis
